GO term: protein phosphatase binding
Species: Nakaseomyces glabratus CBS 138
Database: Gene Ontology annotations
Description: Binding to a protein phosphatase.
Identifier: GO:0019903
Parent terms: is a phosphatase binding
Aspect: molecular function
Evidence codes: IEA electronic annotation

Genes annotated directly (2):
- CAGL0C02145g: enables, IEA
- CAGL0L03586g: enables, IEA
